Organism: Homo sapiens
Source: miEAA, miRTarBase mature

microRNAs (22):
- hsa-miR-3622a-3p
- hsa-miR-6771-3p
- hsa-miR-4768-3p
- hsa-miR-4433a-3p
- hsa-miR-548c-3p
- hsa-miR-1324
- hsa-miR-3675-3p
- hsa-miR-342-5p
- hsa-miR-3622b-3p
- hsa-miR-7162-3p
- hsa-miR-4786-5p
- hsa-miR-6849-3p
- hsa-miR-16-5p
- hsa-miR-544b
- hsa-miR-4684-5p
- hsa-miR-4524b-3p
- hsa-miR-3664-3p
- hsa-miR-3934-3p
- hsa-miR-193b-3p
- hsa-miR-6765-3p
- hsa-miR-4293
- hsa-miR-5583-3p

microRNA set: ELP3
